Organism: Mus musculus
Source: Gene Ontology annotations (part 3 of 4)
Aspect: biological process
Evidence codes: IBA biological aspect of ancestor; IC inferred by curator; IDA direct assay; IEA electronic annotation; IGI genetic interaction; IMP mutant phenotype; IPI physical interaction; ISA sequence alignment; ISO sequence orthology; ISS sequence or structural similarity; RCA reviewed computational analysis; TAS traceable author statement

Genes annotated directly, continued:
- Or10j5: acts upstream of or within, ISA PMID:14611657 | involved in, IEA
- Or1e34: acts upstream of or within, ISA PMID:14611657 | involved in, IEA
- Or9i1: acts upstream of or within, ISA PMID:14611657 | involved in, IEA; IBA
- Or2r2: acts upstream of or within, ISA PMID:14611657 | involved in, IEA
- Or9m1b: acts upstream of or within, ISA PMID:14611657 | involved in, IEA; IBA
- Or52z12: acts upstream of or within, ISA PMID:14611657 | involved in, IEA
- Or2a12: acts upstream of or within, ISA PMID:14611657 | involved in, IEA
- Or1x2: acts upstream of or within, ISA PMID:14611657 | involved in, IEA
- Or2y17: acts upstream of or within, ISA PMID:14611657 | involved in, IEA
- Or6c76b: acts upstream of or within, ISA PMID:14611657 | involved in, IEA
- Or14c41: acts upstream of or within, ISA PMID:14611657 | involved in, IEA
- Or8k28: acts upstream of or within, ISA PMID:14611657 | involved in, IEA; IBA
- Or8g52: acts upstream of or within, ISA PMID:14611657 | involved in, IEA; IBA
- Or52b1: acts upstream of or within, ISA PMID:14611657 | involved in, IEA
- Or51a25: acts upstream of or within, ISA PMID:14611657 | involved in, IEA
- Or52i2: acts upstream of or within, ISA PMID:14611657 | involved in, IEA
- Or5m12: acts upstream of or within, ISA PMID:14611657 | involved in, IEA; IBA
- Or4f62: acts upstream of or within, ISA PMID:14611657 | involved in, IEA
- Or51i2: acts upstream of or within, ISA PMID:14611657 | involved in, IEA
- Or5p59: acts upstream of or within, ISA PMID:14611657 | involved in, IEA
- Or10j27: acts upstream of or within, ISA PMID:14611657 | involved in, IEA
- Or1j21: acts upstream of or within, ISA PMID:14611657 | involved in, IEA
- Or8j3c (olfactory receptor family 8 subfamily J member 3C): acts upstream of or within, ISA PMID:14611657 | involved in, IEA; IBA
- Or6b1: acts upstream of or within, ISA PMID:14611657 | involved in, IEA
- Or1j18 (olfactory receptor family 1 subfamily J member 18): acts upstream of or within, ISA PMID:14611657 | involved in, IEA
- Ramp2: acts upstream of or within, IPI with Calca PMID:10854696 | involved in, IBA
- Or6c6: acts upstream of or within, ISA PMID:14611657 | involved in, IEA
- Or2d36 (olfactory receptor family 2 subfamily D member 36): acts upstream of or within, ISA PMID:14611657 | involved in, IEA
- Gngt1: acts upstream of or within, ISO PMID:2122451 | involved in, IMP PMID:18367617; IMP PMID:21632928; IEA; IBA
- Or5ac23: acts upstream of or within, ISA PMID:14611657 | involved in, IEA
- Or7e174: acts upstream of or within, ISA PMID:14611657 | involved in, IEA
- Prlh: involved in, IBA; ISO; IEA
- Or11g1 (olfactory receptor family 11 subfamily G member 1): acts upstream of or within, ISA PMID:14611657 | involved in, IEA
- Or1j15: acts upstream of or within, ISA PMID:14611657 | involved in, IEA
- Or5p53: acts upstream of or within, ISA PMID:14611657 | involved in, IEA; IBA
- Or5ak23: acts upstream of or within, ISA PMID:14611657 | involved in, IEA; IBA
- Or14j8 (olfactory receptor family 14 subfamily J member 8): acts upstream of or within, ISA PMID:14611657 | involved in, IEA
- Or52n2b (olfactory receptor family 52 subfamily N member 2B): acts upstream of or within, ISA PMID:14611657 | involved in, IEA
- Or11g26: acts upstream of or within, ISA PMID:14611657 | involved in, IEA
- Or9k2b: acts upstream of or within, ISA PMID:14611657 | involved in, IEA
- Or2a57: acts upstream of or within, ISA PMID:14611657 | involved in, IEA
- Or51a43: acts upstream of or within, ISA PMID:14611657 | involved in, IEA
- Or8w1: acts upstream of or within, ISA PMID:14611657 | involved in, IEA
- Or5b21: acts upstream of or within, ISA PMID:14611657 | involved in, IEA; IBA
- Or52n2c: acts upstream of or within, ISA PMID:14611657 | involved in, IEA
- Or12j3 (olfactory receptor family 12 subfamily J member 3): acts upstream of or within, ISA PMID:14611657 | involved in, IEA
- Or5h26: acts upstream of or within, ISA PMID:14611657 | involved in, IEA
- Or8c10: acts upstream of or within, ISA PMID:14611657 | involved in, IEA; IBA
- Or51a7: acts upstream of or within, ISA PMID:14611657 | involved in, IEA
- Or6c68 (olfactory receptor family 6 subfamily C member 68): acts upstream of or within, ISA PMID:14611657 | involved in, IEA
- Or2j6: acts upstream of or within, ISA PMID:14611657 | involved in, IEA
- Or52z14: acts upstream of or within, ISA PMID:14611657 | involved in, IEA
- Or4e1: acts upstream of or within, ISA PMID:14611657 | involved in, IEA
- Or10g7: acts upstream of or within, ISA PMID:14611657 | involved in, IEA
- Or5w17: acts upstream of or within, ISA PMID:14611657 | involved in, IEA
- Or6c2b: acts upstream of or within, ISA PMID:14611657 | involved in, IEA
- Or10j3b: acts upstream of or within, ISA PMID:14611657 | involved in, IEA
- Or8g55: acts upstream of or within, ISA PMID:14611657 | involved in, IEA; IBA
- F2rl1: involved in, IMP (part of biological regulation; occurs in type B pancreatic cell) PMID:17992256; IEA; IBA; ISO
- Or2ak6: acts upstream of or within, ISA PMID:14611657 | involved in, IEA
- Or13c7d: acts upstream of or within, ISS PMID:10452948; ISA PMID:14611657 | involved in, IEA
- Atrnl1: acts upstream of or within, IPI with Mc4r PMID:14531729
- Or9m1: acts upstream of or within, ISA PMID:14611657 | involved in, IEA; IBA
- Or4c11 (olfactory receptor family 4 subfamily C member 11): acts upstream of or within, ISA PMID:14611657 | involved in, IEA
- Or6p1: acts upstream of or within, ISA PMID:14611657 | involved in, IEA
- Sucnr1: involved in, IDA PMID:18820681; IDA PMID:27481132; IDA PMID:29735652; IDA PMID:30962591; 5 more
- Or2aj5: acts upstream of or within, ISA PMID:14611657 | involved in, IEA
- Or4d2b: acts upstream of or within, ISA PMID:14611657 | involved in, IEA
- Or7g34: acts upstream of or within, ISA PMID:14611657 | involved in, IEA
- Or5w10: acts upstream of or within, ISA PMID:14611657 | involved in, IEA; IBA
- Or5p62: acts upstream of or within, ISA PMID:14611657 | involved in, IEA
- Entpd2 (ectonucleoside triphosphate diphosphohydrolase 2): acts upstream of or within, IDA PMID:11929769
- Or4c109 (olfactory receptor family 4 subfamily C member 109): acts upstream of or within, ISA PMID:14611657 | involved in, IEA
- Or2ab1: acts upstream of or within, ISA PMID:14611657 | involved in, IEA
- Or2y15: acts upstream of or within, ISA PMID:14611657 | involved in, IEA
- Or7g22: acts upstream of or within, ISA PMID:14611657 | involved in, IEA
- Or8g34: acts upstream of or within, ISA PMID:14611657 | involved in, IEA; IBA
- Or5b96: acts upstream of or within, ISA PMID:14611657 | involved in, IEA; IBA
- Enho: acts upstream of or within, ISO
- Or8g53: acts upstream of or within, ISA PMID:14611657 | involved in, IEA; IBA
- Or52l1: acts upstream of or within, ISA PMID:14611657 | involved in, IEA
- Or5ac19: acts upstream of or within, ISA PMID:14611657 | involved in, IEA
- Or52a5b: acts upstream of or within, ISA PMID:14611657 | involved in, IEA
- Or2ag15: acts upstream of or within, ISA PMID:14611657 | involved in, IEA
- Or5p81: acts upstream of or within, ISA PMID:14611657 | involved in, IEA
- Or5b116: acts upstream of or within, ISA PMID:14611657 | involved in, IEA; IBA
- Or2a51: acts upstream of or within, ISA PMID:14611657 | involved in, IEA
- Or6c213 (olfactory receptor family 6 subfamily C member 213): acts upstream of or within, ISA PMID:14611657 | involved in, IEA
- Or7g21 (olfactory receptor family 7 subfamily G member 21): acts upstream of or within, ISA PMID:14611657 | involved in, IEA
- Or51ag1: acts upstream of or within, ISA PMID:14611657 | involved in, IEA
- Or14j10: acts upstream of or within, ISA PMID:14611657 | involved in, IEA
- Rgs20: acts upstream of or within, TAS PMID:11342430 | involved in, IEA
- Or6c8b: acts upstream of or within, ISA PMID:14611657 | involved in, IEA
- Or13c7c: acts upstream of or within, ISS PMID:10452948; ISA PMID:14611657 | involved in, IEA
- Or9i2: acts upstream of or within, ISA PMID:14611657 | involved in, IEA; IBA
- Bhlha15 (basic helix-loop-helix family, member a15): acts upstream of or within, IDA PMID:11696558
- Or14a259: acts upstream of or within, ISA PMID:14611657 | involved in, IEA
- Or2d2: acts upstream of or within, ISA PMID:14611657 | involved in, IEA
- Or8b40: acts upstream of or within, ISA PMID:14611657 | involved in, IEA; IBA
- Or51b17: acts upstream of or within, ISA PMID:14611657 | involved in, IEA
- Or12d2: acts upstream of or within, ISO PMID:14611657 | involved in, IEA
- Or10a4: acts upstream of or within, ISA PMID:14611657 | involved in, IEA
- Or52p1: acts upstream of or within, ISA PMID:14611657 | involved in, IEA
- Or6c205: acts upstream of or within, ISA PMID:14611657 | involved in, IEA
- Or11g24: acts upstream of or within, ISA PMID:14611657 | involved in, IEA
- Or8k18: acts upstream of or within, ISA PMID:14611657 | involved in, IEA; IBA
- Or8g23: acts upstream of or within, ISA PMID:14611657 | involved in, IEA; IBA
- Or2aj6: acts upstream of or within, ISA PMID:14611657 | involved in, IEA
- Or5v1: acts upstream of or within, ISO PMID:14611657 | involved in, IEA
- Or5b112: acts upstream of or within, ISA PMID:14611657 | involved in, IEA; IBA
- Or6c3: acts upstream of or within, ISA PMID:14611657 | involved in, IEA
- Or8c17: acts upstream of or within, ISA PMID:14611657 | involved in, IEA; IBA
- Or2n1c: acts upstream of or within, ISA PMID:14611657 | involved in, IEA
- Or4f57: acts upstream of or within, ISA PMID:14611657 | involved in, IEA
- Or8d1 (olfactory receptor family 8 subfamily D member 1): acts upstream of or within, ISA PMID:14611657 | involved in, IEA; IBA
- Or14c44: acts upstream of or within, ISA PMID:14611657 | involved in, IEA
- Or51b4 (olfactory receptor family 51 subfamily B member 4): acts upstream of or within, ISA PMID:14611657 | involved in, IEA
- Or51f1e: acts upstream of or within, ISA PMID:14611657 | involved in, IEA
- Rac1: acts upstream of or within, IGI with Prex1 (occurs in neutrophil) PMID:21178006; IGI with Vav1 (occurs in neutrophil) PMID:21178006
- Or1e30: acts upstream of or within, ISA PMID:14611657 | involved in, IEA
- Or7e165 (olfactory receptor family 7 subfamily E member 165): acts upstream of or within, ISA PMID:14611657 | involved in, IEA
- Crhr2: acts upstream of or within, IDA PMID:15514029 | involved in, IEA
- Cngb1: involved in, IMP (part of detection of chemical stimulus involved in sensory perception of smell; part of membrane depolarization; part of response to odorant; occurs in olfactory epithelial cell) PMID:28053034
- Or4c116: acts upstream of or within, ISA PMID:14611657 | involved in, IEA
- Or11g25: acts upstream of or within, ISA PMID:14611657 | involved in, IEA
- Or6e1: acts upstream of or within, ISA PMID:14611657 | involved in, IEA
- Or8b46: acts upstream of or within, ISA PMID:14611657 | involved in, IEA; IBA
- Or4c103: acts upstream of or within, ISA PMID:14611657 | involved in, IEA
- Or52h1: acts upstream of or within, ISA PMID:14611657 | involved in, IEA
- Or2m13: acts upstream of or within, ISA PMID:14611657 | involved in, IEA
- Or4k5: acts upstream of or within, ISA PMID:14611657 | involved in, IEA
- Npy2r: acts upstream of or within, IMP PMID:24316073 | involved in, IEA; ISO
- Or51m1: acts upstream of or within, ISA PMID:14611657 | involved in, IEA
- Or8b41: acts upstream of or within, ISA PMID:14611657 | involved in, IEA; IBA
- Or2l13b: acts upstream of or within, ISA PMID:14611657 | involved in, IEA
- Or10g9: acts upstream of or within, ISA PMID:14611657 | involved in, IEA
- Or8d2 (olfactory receptor family 8 subfamily D member 2): acts upstream of or within, ISA PMID:14611657 | involved in, IEA; IBA
- Or56a3: acts upstream of or within, ISA PMID:14611657 | involved in, IEA
- Or2t26: acts upstream of or within, ISA PMID:14611657 | involved in, IEA
- Or4c31: acts upstream of or within, ISA PMID:14611657 | involved in, IEA
- Or1ad8: acts upstream of or within, ISA PMID:14611657 | involved in, IEA
- Or5b105: acts upstream of or within, ISA PMID:14611657 | involved in, IEA; IBA
- Or6c66b: acts upstream of or within, ISA PMID:14611657 | involved in, IEA
- Or14j9: acts upstream of or within, ISA PMID:14611657 | involved in, IEA
- Or4f60: acts upstream of or within, ISA PMID:14611657 | involved in, IEA
- Or2z9: acts upstream of or within, ISA PMID:14611657 | involved in, IEA
- Or4k52: acts upstream of or within, ISA PMID:14611657 | involved in, IEA
- Or52a5: acts upstream of or within, ISA PMID:14611657 | involved in, IEA
- Or11a4: acts upstream of or within, ISO PMID:14611657 | involved in, IEA
- Or8b53: acts upstream of or within, ISA PMID:14611657 | involved in, IEA; IBA
- Or51a39: acts upstream of or within, ISA PMID:14611657 | involved in, IEA
- Or5d35: acts upstream of or within, ISA PMID:14611657 | involved in, IEA; IBA
- Or8c20: acts upstream of or within, ISA PMID:14611657 | involved in, IEA; IBA
- Or1e33: acts upstream of or within, ISA PMID:14611657 | involved in, IEA
- Or5k17: acts upstream of or within, ISA PMID:14611657 | involved in, IEA
- Hcar2: involved in, IDA PMID:19047060; IEA; IBA
- Or13a21: acts upstream of or within, ISA PMID:14611657 | involved in, IEA
- Or8u9: acts upstream of or within, ISA PMID:14611657 | involved in, IEA; IBA
- Or1j11: acts upstream of or within, ISA PMID:14611657 | involved in, IEA
- Or11n2: acts upstream of or within, ISA PMID:14611657 | involved in, IEA
- Or51e1: acts upstream of or within, ISA PMID:14611657 | involved in, IEA
- Or1o2: acts upstream of or within, ISA PMID:14611657 | involved in, IEA
- Or8b12c: acts upstream of or within, ISA PMID:14611657 | involved in, IEA; IBA
- Entpd1: acts upstream of or within, IDA PMID:11929769
- Or1j13: acts upstream of or within, ISA PMID:14611657 | involved in, IEA
- Or2c1: acts upstream of or within, ISA PMID:14611657 | involved in, IEA
- Or7c70 (olfactory receptor family 7 subfamily C member 70): acts upstream of or within, ISA PMID:14611657 | involved in, IEA
- Or12e1: acts upstream of or within, ISA PMID:14611657 | involved in, IEA
- Or5ae2 (olfactory receptor family 5 subfamily AE member 2): acts upstream of or within, ISA PMID:14611657 | involved in, IEA
- Or8g19: acts upstream of or within, ISA PMID:14611657 | involved in, IEA; IBA
- Gna14: acts upstream of or within, ISA PMID:2508088 | involved in, IEA
- Or1i2 (olfactory receptor family 1 subfamily I member 1): acts upstream of or within, ISA PMID:14611657 | involved in, IEA
- Or10ag52: acts upstream of or within, ISA PMID:14611657 | involved in, IEA
- Or5d40: acts upstream of or within, ISA PMID:14611657 | involved in, IEA; IBA
- Rgs17: acts upstream of or within, TAS PMID:11342430 | involved in, IEA
- Or8k39: acts upstream of or within, ISA PMID:14611657 | involved in, IEA; IBA
- Or1d2: acts upstream of or within, ISA PMID:14611657 | involved in, IEA
- Or1e21: acts upstream of or within, ISA PMID:14611657 | involved in, IEA
- Or51t4: acts upstream of or within, ISA PMID:14611657 | involved in, IEA
- Or6c207: acts upstream of or within, ISA PMID:14611657 | involved in, IEA
- Cartpt: involved in, IDA PMID:15908120; IEA; IBA; ISO
- Or8s16: acts upstream of or within, ISA PMID:14611657 | involved in, IEA
- Gnb1: acts upstream of or within, IDA PMID:14712229; TAS PMID:1543505 | involved in, IBA; ISO
- Or52m2: acts upstream of or within, ISA PMID:14611657 | involved in, IEA
- Or7e173: acts upstream of or within, ISA PMID:14611657 | involved in, IEA
- Or10a3: acts upstream of or within, ISA PMID:14611657 | involved in, IEA
- Agtr1a: acts upstream of or within, IC PMID:12657564 | involved in, IEA; ISO
- Or4e2: acts upstream of or within, ISA PMID:14611657 | involved in, IEA
- Or13a18: acts upstream of or within, ISA PMID:14611657 | involved in, IEA
- Or8k22: acts upstream of or within, ISA PMID:14611657 | involved in, IEA; IBA
- Or6c1b (olfactory receptor family 6 subfamily C member 1B): acts upstream of or within, ISA PMID:14611657 | involved in, IEA
- Or8b35: acts upstream of or within, ISA PMID:14611657 | involved in, IEA; IBA
- Or5d37: acts upstream of or within, ISA PMID:14611657 | involved in, IEA; IBA
- Or5d36: acts upstream of or within, ISA PMID:14611657 | involved in, IEA; IBA
- Or5d16: acts upstream of or within, ISA PMID:14611657 | involved in, IEA; IBA
- Arhgef11: acts upstream of or within, ISO | involved in, IEA
- Or1e16: acts upstream of or within, ISA PMID:14611657 | involved in, IEA
- Or1o1 (olfactory receptor family 1 subfamily O member 1): acts upstream of or within, ISA PMID:14611657 | involved in, IEA
- Or51aa5: acts upstream of or within, ISA PMID:14611657 | involved in, IEA
- Or4c126: acts upstream of or within, ISA PMID:14611657 | involved in, IEA
- Or5p61: acts upstream of or within, ISA PMID:14611657 | involved in, IEA
- Or5ak22 (olfactory receptor family 5 subfamily AK member 22): acts upstream of or within, ISA PMID:14611657 | involved in, IEA; IBA
- Or9i1b: acts upstream of or within, ISA PMID:14611657 | involved in, IEA; IBA
- Or8u8: acts upstream of or within, ISA PMID:14611657 | involved in, IEA; IBA
- Or12e8: acts upstream of or within, ISA PMID:14611657 | involved in, IEA
- Or2a7: acts upstream of or within, ISO PMID:14611657 | involved in, IEA
- Or4c12: acts upstream of or within, ISA PMID:14611657 | involved in, IEA
- Or4c115: acts upstream of or within, ISA PMID:14611657 | involved in, IEA
- Or5w20: acts upstream of or within, ISA PMID:14611657 | involved in, IEA
- Or4f54: acts upstream of or within, ISA PMID:14611657 | involved in, IEA
- Or4n4 (olfactory receptor family 4 subfamily N member 4): acts upstream of or within, ISA PMID:14611657 | involved in, IEA
- Ednrb: acts upstream of or within, IDA PMID:12441350; IGI with Gna13 PMID:12441350 | involved in, IEA
- Drd2: acts upstream of or within, IDA PMID:14712229 | involved in, IEA
- Or9s27: acts upstream of or within, ISA PMID:14611657 | involved in, IEA
- Or5t5: acts upstream of or within, ISA PMID:14611657 | involved in, IEA; IBA
- Or1f12: acts upstream of or within, ISA PMID:14611657 | involved in, IEA
- Or2w3b: acts upstream of or within, ISA PMID:14611657 | involved in, IEA
- Or4k42: acts upstream of or within, ISA PMID:14611657 | involved in, IEA
- Or5m11b: acts upstream of or within, ISA PMID:14611657 | involved in, IEA; IBA
- Or10c1: acts upstream of or within, ISO PMID:14611657 | involved in, IEA
- Or1j17: acts upstream of or within, ISA PMID:14611657 | involved in, IEA
- Or8g54: acts upstream of or within, ISA PMID:14611657 | involved in, IEA; IBA
- Or11h6: acts upstream of or within, ISA PMID:14611657 | involved in, IEA
- Or1ad6 (olfactory receptor family 1 subfamily AD member 6): acts upstream of or within, ISA PMID:14611657 | involved in, IEA
- Or7a37: acts upstream of or within, ISA PMID:14611657 | involved in, IEA
- Or5m5: acts upstream of or within, ISA PMID:14611657 | involved in, IEA; IBA
- Taar8a: acts upstream of or within, RCA PMID:15718104 | involved in, IEA; IBA
- Or10ab5: acts upstream of or within, ISA PMID:14611657 | involved in, IEA
- Or1e26: acts upstream of or within, ISA PMID:14611657 | involved in, IEA
- Or7g28: acts upstream of or within, ISA PMID:14611657 | involved in, IEA
- Or13a28: acts upstream of or within, ISA PMID:14611657 | involved in, IEA
- Or5p52: acts upstream of or within, ISA PMID:14611657 | involved in, IEA; IBA
- Taar7e: acts upstream of or within, RCA PMID:15718104 | involved in, IEA; IBA
- Or7a41: acts upstream of or within, ISA PMID:14611657 | involved in, IEA
- Or9a7: acts upstream of or within, ISA PMID:14611657 | involved in, IEA
- Or5ap2: acts upstream of or within, ISA PMID:14611657 | involved in, IEA; IBA
- Or4p19: acts upstream of or within, ISA PMID:14611657 | involved in, IEA
- Or7e169: acts upstream of or within, ISA PMID:14611657 | involved in, IEA
- Or4c35 (olfactory receptor family 4 subfamily C member 35): acts upstream of or within, ISA PMID:14611657 | involved in, IEA
- Or2b2: acts upstream of or within, ISO PMID:14611657 | involved in, IEA
- Or2y3: acts upstream of or within, ISA PMID:14611657 | involved in, IEA
- Or52d3: acts upstream of or within, ISA PMID:14611657 | involved in, IEA
- Or4c3d: acts upstream of or within, ISA PMID:14611657 | involved in, IEA
- Or8b43 (olfactory receptor family 8 subfamily B member 43): acts upstream of or within, ISA PMID:14611657 | involved in, IEA; IBA
- Or2n1e (olfactory receptor family 2 subfamily N member 1E): acts upstream of or within, ISA PMID:14611657 | involved in, IEA
- Or5h22: acts upstream of or within, ISA PMID:14611657 | involved in, IEA
- Prokr1 (prokineticin receptor 1): acts upstream of or within, TAS PMID:12024206 | involved in, IEA; IBA
- Or5d39: acts upstream of or within, ISA PMID:14611657 | involved in, IEA; IBA
- Npb: involved in, IBA; IEA; ISO
- Or51k1: acts upstream of or within, ISA PMID:14611657 | involved in, IEA
- Or2b28: acts upstream of or within, ISA PMID:14611657 | involved in, IEA
- Or2y12: acts upstream of or within, ISA PMID:14611657 | involved in, IEA
- Or2y11: acts upstream of or within, ISA PMID:14611657 | involved in, IEA
- Or4k2: acts upstream of or within, ISA PMID:14611657 | involved in, IEA
- Or11h4: acts upstream of or within, ISA PMID:14611657 | involved in, IEA
- Or3a1b (olfactory receptor family 3 subfamily A member 1B): acts upstream of or within, ISA PMID:14611657 | involved in, IEA
- Or51f1d: acts upstream of or within, ISA PMID:14611657 | involved in, IEA
- Or5t18: acts upstream of or within, ISA PMID:14611657 | involved in, IEA
- Or56b2 (olfactory receptor family 56 subfamily B member 2): acts upstream of or within, ISA PMID:14611657 | involved in, IEA
- Or5m8: acts upstream of or within, ISA PMID:14611657 | involved in, IEA; IBA
- Or6c202: acts upstream of or within, ISA PMID:14611657 | involved in, IEA
- Or2ag18: acts upstream of or within, ISA PMID:14611657 | involved in, IEA
- Or51e2: acts upstream of or within, ISA PMID:14611657 | involved in, IEA
- Or2f1b: acts upstream of or within, ISA PMID:14611657 | involved in, IEA
- C5ar1: involved in, IDA PMID:19561098; IEA
- Or10x1: acts upstream of or within, ISA PMID:14611657 | involved in, IEA
- Or4f4b: acts upstream of or within, ISA PMID:14611657 | involved in, IEA
- Or5w14: acts upstream of or within, ISA PMID:14611657 | involved in, IEA
- Or4d1: acts upstream of or within, ISA PMID:14611657 | involved in, IEA
- Gpr171: involved in, IDA PMID:24043826; IEA; IBA; ISO
- Or4f53: acts upstream of or within, ISA PMID:14611657 | involved in, IEA
- Or4k49 (olfactory receptor family 4 subfamily K member 49): acts upstream of or within, ISA PMID:14611657 | involved in, IEA
- Or2t47: acts upstream of or within, ISA PMID:14611657 | involved in, IEA
- Or51l4: acts upstream of or within, ISA PMID:14611657 | involved in, IEA
- Or5b121: acts upstream of or within, ISA PMID:14611657 | involved in, IEA
- Adra2b: acts upstream of or within, IDA PMID:15218143 | involved in, IEA; ISO
- Or2f2: acts upstream of or within, ISA PMID:14611657 | involved in, IEA
- Or5an1c: acts upstream of or within, ISA PMID:14611657 | involved in, IEA
- Rgs3: acts upstream of or within, TAS PMID:11342430 | involved in, IEA
- Or5b102: acts upstream of or within, ISA PMID:14611657 | involved in, IEA; IBA
- Or2ag1: acts upstream of or within, ISA PMID:14611657 | involved in, IEA
- Or5t16: acts upstream of or within, ISA PMID:14611657 | involved in, IEA; IBA
- Or2a52: acts upstream of or within, ISA PMID:14611657 | involved in, IEA
- Or9g4b: acts upstream of or within, ISA PMID:14611657 | involved in, IEA; IBA
- Or10v9: acts upstream of or within, ISA PMID:14611657 | involved in, IEA
- Or4c124: acts upstream of or within, ISA PMID:14611657 | involved in, IEA
- Or10a48: acts upstream of or within, ISA PMID:14611657 | involved in, IEA
- Or6d12: acts upstream of or within, ISA PMID:14611657 | involved in, IEA
- Or9g8 (olfactory receptor family 9 subfamily G member 8): acts upstream of or within, ISA PMID:14611657 | involved in, IEA; IBA
- Or6c215: acts upstream of or within, ISA PMID:14611657 | involved in, IEA
- Or52e5: acts upstream of or within, ISA PMID:14611657 | involved in, IEA
- Rgs5: acts upstream of or within, TAS PMID:11342430 | involved in, IEA
- Taar1: acts upstream of or within, IDA PMID:15718104 | involved in, IEA; IBA; ISO
- Taar7f: acts upstream of or within, RCA PMID:15718104 | involved in, IEA; IBA
- Or6k4: acts upstream of or within, ISA PMID:14611657 | involved in, IEA
- Or7d9: acts upstream of or within, ISA PMID:14611657 | involved in, IEA
- Gng4: acts upstream of or within, ISA PMID:2122451 | involved in, IEA; IBA
- Or4c120: acts upstream of or within, ISA PMID:14611657 | involved in, IEA
- Or9i16: acts upstream of or within, ISA PMID:14611657 | involved in, IEA; IBA
- Or8b4: acts upstream of or within, ISA PMID:14611657 | involved in, IEA; IBA
- Or10x4: acts upstream of or within, ISA PMID:14611657 | involved in, IEA
- Gnb2: acts upstream of or within, TAS PMID:1543505 | involved in, IBA
- Or1n1: acts upstream of or within, ISA PMID:14611657 | involved in, IEA
- Or3a1d: acts upstream of or within, ISA PMID:14611657 | involved in, IEA
- Or14c45: acts upstream of or within, ISA PMID:14611657 | involved in, IEA
- Ffar2: involved in, IDA PMID:23589301; IMP PMID:23665276; IGI with Ffar3 PMID:25581519; IMP (occurs in type B pancreatic cell; negatively regulates insulin secretion) PMID:26075576; 3 more
- Or10ad1: acts upstream of or within, ISA PMID:14611657 | involved in, IEA
- Taar6: acts upstream of or within, RCA PMID:15718104 | involved in, IEA; IBA
- Or5an1: acts upstream of or within, ISA PMID:14611657 | involved in, IEA
- Or5t9: acts upstream of or within, ISA PMID:14611657 | involved in, IEA; IBA
- Or5af1: acts upstream of or within, ISA PMID:14611657 | involved in, IEA
- Or52ab7: acts upstream of or within, ISA PMID:14611657 | involved in, IEA
- Or9m2: acts upstream of or within, ISA PMID:14611657 | involved in, IEA; IBA
- Or5aq7: acts upstream of or within, ISA PMID:14611657 | involved in, IEA
- Or10q3: acts upstream of or within, ISA PMID:14611657 | involved in, IEA
- Or7a40: acts upstream of or within, ISA PMID:14611657 | involved in, IEA
- Or52n5: acts upstream of or within, ISA PMID:14611657 | involved in, IEA
- Or52b3 (olfactory receptor family 52 subfamily B member 3): acts upstream of or within, ISA PMID:14611657 | involved in, IEA
- Or5d47: acts upstream of or within, IDA PMID:11487625; ISA PMID:14611657 | involved in, IEA; IBA
- Or2h15: acts upstream of or within, ISA PMID:14611657 | involved in, IEA
- Taar2: acts upstream of or within, RCA PMID:15718104 | involved in, IEA; IBA
- Or8b1c: acts upstream of or within, ISA PMID:14611657 | involved in, IEA; IBA
- Or5k3: acts upstream of or within, ISA PMID:14611657 | involved in, IEA
- Or8b55 (olfactory receptor family 8 subfamily B member 55): acts upstream of or within, ISA PMID:14611657 | involved in, IEA; IBA
- Or8g37: acts upstream of or within, ISA PMID:14611657 | involved in, IEA; IBA
- Or8k20: acts upstream of or within, ISA PMID:14611657 | involved in, IEA; IBA

GO term: G protein-coupled receptor signaling pathway
The series of molecular signals initiated by a ligand binding to its receptor, in which the activated receptor promotes the exchange of GDP for GTP on the alpha-subunit of an associated heterotrimeric G-protein complex. The GTP-bound activated alpha-G-protein then dissociates from the beta- and gamma-subunits to further transmit the signal within the cell. The pathway begins with receptor-ligand interaction, and ends with regulation of a downstream cellular process. The pathway can start from the plasma membrane, Golgi or nuclear membrane.
Identifier: GO:0007186
Synonyms: G protein coupled receptor protein signaling pathway; G protein coupled receptor protein signalling pathway; G-protein coupled receptor protein signal transduction; G-protein coupled receptor protein signaling pathway; G-protein coupled receptor signalling pathway; G-protein-coupled receptor protein signalling pathway
Parent terms: is a signal transduction
Child terms with annotated genes: sphingosine-1-phosphate receptor signaling pathway (17); G protein-coupled receptor signaling pathway, coupled to cyclic nucleotide second messenger (33); adenylate cyclase-modulating G protein-coupled receptor signaling pathway (295); phospholipase C-activating G protein-coupled receptor signaling pathway (158); G protein-coupled dopamine receptor signaling pathway (27); G protein-coupled acetylcholine receptor signaling pathway (22); G protein-coupled glutamate receptor signaling pathway (17); tachykinin receptor signaling pathway (9); neuropeptide signaling pathway (108); G protein-coupled opsin signaling pathway (8); phospholipase C-inhibiting G protein-coupled receptor signaling pathway (2); phospholipase D-activating G protein-coupled receptor signaling pathway (4); bombesin receptor signaling pathway (3); G protein-coupled purinergic receptor signaling pathway (9); G protein-coupled opioid receptor signaling pathway (21); angiotensin-activated signaling pathway (23); somatostatin receptor signaling pathway (6); cannabinoid signaling pathway (6); complement component C5a signaling pathway (4); cholecystokinin signaling pathway (3); gastric inhibitory peptide signaling pathway (2); thromboxane A2 signaling pathway (1); thyroid-stimulating hormone signaling pathway (1); follicle-stimulating hormone signaling pathway (7); luteinizing hormone signaling pathway (3); apelin receptor signaling pathway (3); leukotriene signaling pathway (5); chemokine-mediated signaling pathway (90); thrombin-activated receptor signaling pathway (10); adrenergic receptor signaling pathway (23); endothelin receptor signaling pathway (15); G protein-coupled receptor signaling pathway involved in heart process (1); calcitonin family receptor signaling pathway (11); G protein-coupled serotonin receptor signaling pathway (21); Rho-activating G protein-coupled receptor signaling pathway (6)
